Organism: Gallus gallus
Source: miEAA, miRBase Seed family mature

microRNAs (1):
gga-miR-6614-3p

microRNA set: CAGGACA
